# vacuole organization

Organism: Sus scrofa
Source: Gene Ontology annotations
Aspect: biological process
Evidence codes: IBA biological aspect of ancestor; IEA electronic annotation

A process that is carried out at the cellular level which results in the assembly, arrangement of constituent parts, or disassembly of a vacuole.

Genes annotated directly (3):
- VPS4B (vacuolar protein sorting 4 homolog B): involved in, IBA
- VPS11 (VPS11 core subunit of CORVET and HOPS complexes): involved in, IBA
- VPS4A (vacuolar protein sorting 4 homolog A): involved in, IBA

Genes annotated directly: involved in, IEA (5):
- ATF2 (activating transcription factor 2)
- RUFY4 (RUN and FYVE domain containing 4)
- NPR2 (natriuretic peptide receptor 2)
- VPS54 (VPS54 subunit of GARP complex)
- VPS16 (VPS16 core subunit of CORVET and HOPS complexes)

Further genes annotated to more specific terms (101):
- ATG4A (autophagy related 4A cysteine peptidase)
- A0A5G2QRP7
- ATG2B (autophagy related 2B)
- TMEM63A (transmembrane protein 63A)
- A0A4X1VC33
- ATG9B (autophagy related 9B)
- BECN1 (beclin 1)
- GNPTAB (N-acetylglucosamine-1-phosphate transferase subunits alpha and beta)
- TPCN2 (two pore segment channel 2)
- MBTPS1 (membrane bound transcription factor peptidase, site 1)
- PIKFYVE (phosphoinositide kinase, FYVE-type zinc finger containing)
- OSBPL11 (oxysterol binding protein like 11)
- TMEM175 (transmembrane protein 175)
- TRIM32 (tripartite motif containing 32)
- ULK1 (unc-51 like autophagy activating kinase 1)
- ATG16L2 (autophagy related 16 like 2)
- CLN3 (CLN3 lysosomal/endosomal transmembrane protein, battenin)
- TP53INP1 (tumor protein p53 inducible nuclear protein 1)
- OSBPL10 (oxysterol binding protein like 10)
- BNIP3 (BCL2 interacting protein 3)
- TCIRG1 (T cell immune regulator 1, ATPase H+ transporting V0 subunit a3)
- LAMTOR1 (late endosomal/lysosomal adaptor, MAPK and MTOR activator 1)
- MAP1LC3C (microtubule associated protein 1 light chain 3 gamma)
- RAB33B (RAB33B, member RAS oncogene family)
- RAB43 (RAB43, member RAS oncogene family)
- SRPX (sushi repeat containing protein X-linked)
- ATG5 (autophagy related 5)
- ATG12 (autophagy related 12)
- CLVS1 (clavesin 1)
- WIPI2 (WD repeat domain, phosphoinositide interacting 2)
- WIPI1 (WD repeat domain, phosphoinositide interacting 1)
- RAB23 (RAB23, member RAS oncogene family)
- FHIP1B (FHF complex subunit HOOK interacting protein 1B)
- STX12 (syntaxin 12)
- ELAPOR1 (endosome-lysosome associated apoptosis and autophagy regulator 1)
- ATG101 (autophagy related 101)
- ATG13 (autophagy related 13)
- TFEB (transcription factor EB)
- ATG4B (autophagy related 4B cysteine peptidase)
- RAB20 (RAB20, member RAS oncogene family)
- UBQLN1 (ubiquilin 1)
- ATP13A2 (ATPase cation transporting 13A2)
- RAB39A (RAB39A, member RAS oncogene family)
- ATG9A (autophagy related 9A)
- ATG7 (autophagy related 7)
- ATG3 (autophagy related 3)
- ATG14 (autophagy related 14)
- ATG4C (autophagy related 4C cysteine peptidase)
- LRRK2 (leucine rich repeat kinase 2)
- ATG4D (autophagy related 4D cysteine peptidase)
- TMEM106B (transmembrane protein 106B)
- AMBRA1 (autophagy and beclin 1 regulator 1)
- ATG10 (autophagy related 10)
- CLVS2 (clavesin 2)
- ZFYVE26 (zinc finger FYVE-type containing 26)
- RAB1A (RAB1A, member RAS oncogene family)
- TFE3 (transcription factor binding to IGHM enhancer 3)
- BECN2 (beclin 2)
- AKTIP (AKT interacting protein)
- LRBA (LPS responsive beige-like anchor protein)
- RAB7B (RAB7B, member RAS oncogene family)
- RAB34 (RAB34, member RAS oncogene family)
- RAB14 (RAB14, member RAS oncogene family)
- EMC6 (ER membrane protein complex subunit 6)
- DNAJC16 (DnaJ heat shock protein family (Hsp40) member C16)
- ATG2A (autophagy related 2A)
- RETREG1 (reticulophagy regulator 1)
- PACS2 (phosphofurin acidic cluster sorting protein 2)
- GABARAPL2 (GABA type A receptor associated protein like 2)
- ATP2A2 (ATPase sarcoplasmic/endoplasmic reticulum Ca2+ transporting 2)
- TRAF6 (TNF receptor associated factor 6)
- YKT6 (YKT6 v-SNARE homolog)
- LYSET (lysosomal enzyme trafficking factor)
- ARF5 (ADP ribosylation factor 5)
- ABCA1 (ATP binding cassette subfamily A member 1)
- STING1 (stimulator of interferon response cGAMP interactor 1)
- SNAPIN (SNAP associated protein)
- RAB32 (RAB32, member RAS oncogene family)
- GBA1 (glucosylceramidase beta 1)
- ULK2 (unc-51 like autophagy activating kinase 2)
- RETREG3 (reticulophagy regulator family member 3)
- PIK3C3 (phosphatidylinositol 3-kinase catalytic subunit type 3)
- IRGQ (immunity related GTPase Q)
- ULK3 (unc-51 like kinase 3)
- WDR45 (WD repeat domain 45)
- BCAS3 (BCAS3 microtubule associated cell migration factor)
- CORO1A (coronin 1A)
- ATP10B (ATPase phospholipid transporting 10B (putative))
- TMEM41B (transmembrane protein 41B)
- AP4M1 (adaptor related protein complex 4 subunit mu 1)
- MYO7A (myosin VIIA)
- OSBPL9 (oxysterol binding protein like 9)
- CLN5 (CLN5 intracellular trafficking protein)
- RB1CC1 (RB1 inducible coiled-coil 1)
- ATG16L1 (autophagy related 16 like 1)
- RETREG2 (reticulophagy regulator family member 2)
- VPS18 (VPS18 core subunit of CORVET and HOPS complexes)
- GAA (alpha glucosidase)
- HOOK2 (hook microtubule tethering protein 2)
- TP53INP2 (tumor protein p53 inducible nuclear protein 2)
- UBQLN2 (ubiquilin 2)

Identifier: GO:0007033
Synonyms: vacuole organisation
Parent terms: is a organelle organization
Child terms with annotated genes: lytic vacuole organization (40); vacuole fusion (2); autophagosome organization (63)
